Set: DNA duplex unwinding (GO:0032508)
Species: Saccharomyces cerevisiae
Database: YeastEnrichr library GO Biological Process 2018
Set type: genes annotated to a Gene Ontology biological process

Genes (19):
CHL1, HFM1, HRQ1, MCM4, MCM6, MCM7, PIF1, RAD3, RAD50, RDH54, RFA1, RFA2, RFA3, RRM3, SGS1, SLD3, SRS2, SSL2, YPR204W
